# ZNF555 (zinc finger protein 555)

Organism: Homo sapiens
Source: ChEA3 tissue library, skin
Content: genes co-expressed with the factor in samples of this tissue

Co-expressed genes (300):
DUSP28, RP11-307A17.2, ABRAXAS1, OLA1P3, ZNF785, ZNF665, TMEM116, FRRS1L, SAG, C5AR2, NCMAP, TMEM236, SLC28A2, ACBD7, PKD1L2, ZNF556, CTCFL, CDC20B, KCNA7, ZBTB8B, CATSPERG, TOGARAM2, CTRC, OR51E2, ZNF383,
PTCHD1, RP5-1000K24.2, CRX, SLC14A2, ZNF774, FAM227A, TCF23, CFAP221, CCDC198, PLEKHD1, FCAR, HAMP, PRR19, LRRD1, ZNF713, ZNF382, TMEM213, SLC26A8, CTD-2521M24.4, NPFFR1, CCDC30, MORN3, GABRG3, ZNF765, CA5A,
GALR1, ASB18, PPP5D1P, RP11-169L17.3, RP11-286N22.8, F2RL3, HOGA1, ZNF490, MCF2L2, ZNF829, AGXT, SCN3B, MYCBPAP, KIF6, SPIB, IYD, KIR3DX1, STRC, COL28A1, SSTR2, PDCD6IPP2, PSPN, NLRP12, OLA1P2, AP4S1,
GYG2P1, HCAR1, EYS, KCNE1, SLC60A2, KCTD19, FFAR4, ZKSCAN3, MRPS17P1, NPAP1, MOBP, ZNF793, MYT1L, EFCAB12, GRM6, TTC16, SVOP, NUGGC, FAM221A, ANKRD62, GEMIN6, RP11-480I12.9, ATP1A4, BCL2L15, ZNF674,
ZNF557, CHRNA7, LINC02210, ZNF250, A1BG, CFAP92, TLR10, SMIM31, CTD-2554C21.2, RP11-586D19.1, SLC52A1, KLB, SPATA6L, TSLIG3C, SEPTIN14, TRIM73, LILRA6, SCAI, CCDC62, C2orf81, ACSM2B, DACT3, PDE6A, LILRA2, RPS6P20,
SERPINA10, ZNF599, RP11-44F14.1, NIBAN3, CFAP97D1, CYP3A43, CLNK, CDKL5, CFAP74, ZNF385C, ADGRG2, MEFV, RP11-153M7.3, AC110926.4, ABHD1, CHST6, ZNF554, LINC02898, ZNF844, ZNF169, ZFP14, RP11-45J1.1, RP1L1, AC063976.7, TFPI,
MPIG6B, PTGES3L, UNGP1, RPS6KA5, TERB1, RP11-583F2.1, RP1-274L7.4, PRR27, OR13I1P, ZBTB3, USHBP1, AP006285.1, AP006285.2, SLC35E3, VENTXP4, AC156455.2, TMC2, PDZD7, YWHAQP5, CAPS, RP11-566K19.12, FAM153CP, RP11-153I24.5, ZNF620, ZNF506,
ADAM29, SLC27A5, ZNF726, CHRNB4, LRRC74B, C8orf34, ZBTB25, SLC60A1, BCL2L14, GLIPR1L2, ZNF154, POLN, FAM74A4, GFI1B, TPTE2P2, CEACAM22P, RP11-52B19.10, ZNF19, RP11-809N15.3, SYT5, RP11-77H9.1, LRRC2, DRC8, DGKB, LRRC36,
ANKLE1, RP11-15G8.1, CPAMD8, PDE4C, PCBD2, ZNF8, EFCAB6, SV2C, CABP4, SCIMP, AC016712.1, SCN11A, CYP1A2, MBD5, ONECUT3, LDHAL6CP, MTFMT, FAM9C, RP11-617J18.1, POU5F2, VENTX, ART4, FBXO24, C9orf85, PSMG4,
POU5F1B, ADH4, LRRC57, LY9, TMEM266, BEND2, NEK5, KIAA2012, ADGRD2, VSIG1, FAM151B, AC073065.3, AK9, C2orf92, WDR17, RASGRP3, LASP1NB, UNC13C, ATP1B4, ZNF660, ZNF969P, SLC5A5, ABHD18, MSANTD1, ACOXL,
LGSN, ANKRD30B, NMNAT1, TASL, EFCAB3, UPB1, MGAT4C, CREG2, GPR82, RP11-1016B18.1, SRARP, SCN1A, HSD17B13, RP4-701O16.5, GSG1, ABCC6, ZNF345, TMEM78, RP11-362F19.2, WDR31, DNAJC22, SLC13A5, RP11-646I6.3, FAM186A, ATP6V0D2,
RHBG, WDR93, CTD-2014N11.3, WBP2NL, RP11-849H4.2, KCNG4, C4BPB, FAM47E, ZNF737, TLCD2, OPRD1, XKR9, HRH4, ZNF675, OTUD6A, MPLKIP, ZNF891, METTL2B, CIBAR1P2, IL12RB1, ZNF766, IL40, CATIP, E2F3P2, RHEX
